Organism: Homo sapiens
Source: Harmonizome dataset Pathway Commons Protein-Protein Interactions
Set type: interacting protein
Association: protein-protein associations from low-throughput or high-throughput protein-protein interaction data
Measurement: association by data aggregation

Genes (17):
- AP2S1 (adaptor related protein complex 2 subunit sigma 1)
- ARRB1 (arrestin beta 1)
- CD2BP2 (CD2 cytoplasmic tail binding protein 2)
- CDK5RAP3 (CDK5 regulatory subunit associated protein 3)
- COPS5 (COP9 signalosome subunit 5)
- DEDD (death effector domain containing)
- GCK (glucokinase)
- GCKR (glucokinase regulator)
- ILK (integrin linked kinase)
- LCN1 (lipocalin 1)
- LYZ (lysozyme)
- MAX (MYC associated transcriptional regulator X)
- MYC (MYC proto-oncogene, bHLH transcription factor)
- RANBP3 (RAN binding protein 3)
- RNPS1 (RNA binding protein with serine rich domain 1)
- SNRPB (small nuclear ribonucleoprotein polypeptides B and B1)
- UBC (ubiquitin C)

Gene set: KHK
ketohexokinase (fructokinase). This gene encodes ketohexokinase that catalyzes conversion of fructose to fructose-1-phosphate. The product of this gene is the first enzyme with a specialized pathway that catabolizes dietary fructose. Alternatively spliced transcript variants encoding different isoforms have been identified. [provided by RefSeq, Jul 2008] (NCBI Entrez Gene Database, 3795)
Link: http://www.ncbi.nlm.nih.gov/gene/3795
